GLDC (Homo sapiens): relations recorded in curated interaction databases

GLDC interacts with ABLIM1 (BioGRID) [PMID 34244482]; ACAT1 (BioGRID) [PMID 34244482]; ACE2 (BioGRID) [PMID 36057605]; ACIN1 (BioGRID) [PMID 34244482]; ACTB (BioGRID) [PMID 34244482]; ACTN1 (BioGRID) [PMID 34244482]; ACTN4 (BioGRID) [PMID 34244482]; ADAR (BioGRID) [PMID 34244482]; ADD1 (BioGRID) [PMID 34244482]; AGO1 (BioGRID) [PMID 34244482]; AGO2 (BioGRID) [PMID 34244482]; AGO3 (BioGRID) [PMID 34244482]; AHCY (IntAct) [PMID 28877994]; AKAP8 (BioGRID) [PMID 34244482]; AMOT (BioGRID) [PMID 34244482]; ANKRD39 (BioGRID) [PMID 33961781]; ANXA13 (BioGRID) [PMID 34244482]; ARHGAP21 (BioGRID) [PMID 34244482]; ARHGAP24 (BioGRID) [PMID 36168627]; ATAD3A (BioGRID) [PMID 34244482]; ATF1 (BioGRID) [PMID 34244482]; ATP5MF-PTCD1 (BioGRID) [PMID 34244482]; ATXN2 (BioGRID) [PMID 34244482]; ATXN2L (BioGRID) [PMID 34244482]; BAG4 (BioGRID) [PMID 34244482].
GLDC interacts with BCLAF1 (BioGRID) [PMID 34244482]; CAD (BioGRID) [PMID 34244482]; CAPN6 (IntAct/BioGRID) [PMID 28514442, 33961781]; CAPRIN1 (BioGRID) [PMID 34244482]; CARM1 (BioGRID) [PMID 34244482]; CCAR1 (BioGRID) [PMID 34244482]; CCAR2 (BioGRID) [PMID 34244482]; CCNF (BioGRID) [PMID 36114006]; CDC42BPA (BioGRID) [PMID 34244482]; CEP135 (IntAct) [PMID 35709258]; CEP170 (BioGRID) [PMID 34244482]; CHERP (BioGRID) [PMID 34244482]; CLTC (BioGRID) [PMID 34244482]; COBL (BioGRID) [PMID 34244482]; CORO1B (BioGRID) [PMID 34244482]; CORO1C (BioGRID) [PMID 34244482]; COX4I1 (BioGRID) [PMID 26186194]; CPSF2 (BioGRID) [PMID 34244482]; CPSF3 (BioGRID) [PMID 34244482]; CREG2 (BioGRID) [PMID 33961781]; CTNNA1 (BioGRID) [PMID 34244482]; CTNNB1 (BioGRID) [PMID 34244482]; CTNND1 (BioGRID) [PMID 34244482]; CTPS1 (BioGRID) [PMID 34244482]; CTTN (IntAct/BioGRID) [PMID 28877994, 34244482].
GLDC interacts with CUL2 (IntAct/BioGRID) [PMID 21145461]; CUL4A (BioGRID) [PMID 32235678]; DBN1 (BioGRID) [PMID 34244482]; DDB1 (BioGRID) [PMID 34244482]; DDX1 (BioGRID) [PMID 34244482]; DDX10 (BioGRID) [PMID 34244482]; DDX17 (BioGRID) [PMID 34244482]; DDX21 (BioGRID) [PMID 34244482]; DDX39B (BioGRID) [PMID 34244482]; DDX3X (BioGRID) [PMID 34244482]; DDX41 (BioGRID) [PMID 34244482]; DDX5 (BioGRID) [PMID 34244482]; DHX15 (BioGRID) [PMID 34244482]; DHX30 (BioGRID) [PMID 34244482]; DHX36 (BioGRID) [PMID 34244482]; DHX9 (BioGRID) [PMID 34244482]; DNAJC10 (BioGRID) [PMID 34244482]; DSC2 (BioGRID) [PMID 34244482]; DSC3 (BioGRID) [PMID 34244482]; DSG2 (BioGRID) [PMID 34244482]; EEF1A1 (BioGRID) [PMID 34244482]; EEF2 (BioGRID) [PMID 34244482]; EFTUD2 (BioGRID) [PMID 34244482]; EIF2S3 (BioGRID) [PMID 34244482]; EIF3A (BioGRID) [PMID 34244482].
GLDC interacts with EIF4A1 (BioGRID) [PMID 34244482]; EIF4G1 (BioGRID) [PMID 34244482]; EMG1 (BioGRID) [PMID 34244482]; EPB41L3 (BioGRID) [PMID 34244482]; EPRS1 (BioGRID) [PMID 34244482]; ESF1 (BioGRID) [PMID 34244482]; EWSR1 (BioGRID) [PMID 34244482]; FAM120A (BioGRID) [PMID 34244482]; FASN (BioGRID) [PMID 34244482]; FDPS (IntAct/BioGRID) [PMID 28514442, 33961781]; FIP1L1 (BioGRID) [PMID 34244482]; FLII (BioGRID) [PMID 34244482]; FLNA (BioGRID) [PMID 34244482]; FLNB (BioGRID) [PMID 34244482]; FMR1 (BioGRID) [PMID 34244482]; FUBP1 (BioGRID) [PMID 34244482]; FUBP3 (BioGRID) [PMID 34244482]; FUS (BioGRID) [PMID 34244482]; FXR1 (BioGRID) [PMID 34244482]; G3BP2 (BioGRID) [PMID 34244482]; GCSH (BioGRID) [PMID 33961781]; GIGYF2 (BioGRID) [PMID 34244482]; GNAI2 (BioGRID) [PMID 34244482]; GTF2I (BioGRID) [PMID 34244482]; GTPBP1 (BioGRID) [PMID 34244482].
GLDC interacts with GTPBP4 (BioGRID) [PMID 34244482]; H1-4 (BioGRID) [PMID 34244482]; H4C1 (BioGRID) [PMID 34244482]; H4C11 (BioGRID) [PMID 34244482]; H4C12 (BioGRID) [PMID 34244482]; H4C13 (BioGRID) [PMID 34244482]; H4C14 (BioGRID) [PMID 34244482]; H4C15 (BioGRID) [PMID 34244482]; H4C16 (BioGRID) [PMID 34244482]; H4C2 (BioGRID) [PMID 34244482]; H4C3 (BioGRID) [PMID 34244482]; H4C4 (BioGRID) [PMID 34244482]; H4C5 (BioGRID) [PMID 34244482]; H4C6 (BioGRID) [PMID 34244482]; H4C8 (BioGRID) [PMID 34244482]; H4C9 (BioGRID) [PMID 34244482]; HADHA (BioGRID) [PMID 34244482]; HNRNPA0 (BioGRID) [PMID 34244482]; HNRNPA1 (BioGRID) [PMID 34244482]; HNRNPA2B1 (BioGRID) [PMID 34244482]; HNRNPA3 (BioGRID) [PMID 34244482]; HNRNPAB (BioGRID) [PMID 34244482]; HNRNPC (BioGRID) [PMID 34244482]; HNRNPD (BioGRID) [PMID 34244482]; HNRNPF (BioGRID) [PMID 34244482].
GLDC interacts with HNRNPH1 (BioGRID) [PMID 34244482]; HNRNPH3 (BioGRID) [PMID 34244482]; HNRNPK (BioGRID) [PMID 34244482]; HNRNPL (BioGRID) [PMID 34244482]; HNRNPM (BioGRID) [PMID 34244482]; HNRNPR (BioGRID) [PMID 34244482]; HNRNPU (BioGRID) [PMID 34244482]; HNRNPUL1 (BioGRID) [PMID 34244482]; HNRNPUL2 (BioGRID) [PMID 34244482]; HSCB (IntAct/BioGRID) [PMID 28380382]; HSP90AA1 (BioGRID) [PMID 34244482]; HSP90AB1 (BioGRID) [PMID 34244482]; HSP90B1 (BioGRID) [PMID 34244482]; HSPA1A (BioGRID) [PMID 34244482]; HSPA1B (BioGRID) [PMID 34244482]; HSPA4 (BioGRID) [PMID 34244482]; HSPA4L (BioGRID) [PMID 34244482]; HSPA5 (BioGRID) [PMID 34244482]; HSPA7 (BioGRID) [PMID 34244482]; HSPA8 (BioGRID) [PMID 34244482]; HSPA9 (BioGRID) [PMID 34244482]; HSPD1 (BioGRID) [PMID 34244482]; HSPH1 (BioGRID) [PMID 34244482]; IGF2BP1 (BioGRID) [PMID 34244482]; IGF2BP3 (BioGRID) [PMID 34244482].
GLDC interacts with IK (BioGRID) [PMID 34244482]; ILF3 (BioGRID) [PMID 34244482]; IRS4 (BioGRID) [PMID 34244482]; ITPRID2 (BioGRID) [PMID 34244482]; JCAD (BioGRID) [PMID 34244482]; JUN (IntAct) [PMID 25609649]; JUP (BioGRID) [PMID 34244482]; KHDRBS1 (BioGRID) [PMID 34244482]; KHSRP (BioGRID) [PMID 34244482]; KPNB1 (BioGRID) [PMID 34244482]; KRI1 (BioGRID) [PMID 34244482]; LARP1 (BioGRID) [PMID 34244482]; LARP1B (BioGRID) [PMID 34244482]; LARP4 (BioGRID) [PMID 34244482]; LARP4B (BioGRID) [PMID 34244482]; LARP7 (BioGRID) [PMID 34244482]; LIMA1 (BioGRID) [PMID 34244482]; LINC02872 (BioGRID) [PMID 33961781]; LMNA (BioGRID) [PMID 34244482]; LMO7 (BioGRID) [PMID 34244482]; LRPPRC (BioGRID) [PMID 34244482]; LUZP1 (BioGRID) [PMID 34244482]; MAGI1 (BioGRID) [PMID 34244482]; MAP4 (BioGRID) [PMID 34244482]; MAP7 (BioGRID) [PMID 34244482].
GLDC interacts with MARK2 (BioGRID) [PMID 34244482]; MATR3 (BioGRID) [PMID 34244482]; MEPCE (BioGRID) [PMID 34244482]; MOV10 (BioGRID) [PMID 34244482]; MPDZ (BioGRID) [PMID 34244482]; MPRIP (BioGRID) [PMID 34244482]; MRM1 (BioGRID) [PMID 26186194]; MRPL58 (IntAct) [PMID 20186120]; MTDH (BioGRID) [PMID 34244482]; MTPN (BioGRID) [PMID 33961781]; MTREX (BioGRID) [PMID 34244482]; MYBBP1A (BioGRID) [PMID 34244482]; MYH10 (BioGRID) [PMID 34244482]; MYH9 (BioGRID) [PMID 34244482]; MYO18A (BioGRID) [PMID 34244482]; MYO1B (BioGRID) [PMID 34244482]; MYO1C (BioGRID) [PMID 34244482]; MYO1D (BioGRID) [PMID 34244482]; NAPA (IntAct) [PMID 28877994]; NAPG (IntAct) [PMID 28877994]; NAT10 (BioGRID) [PMID 34244482]; NCBP1 (BioGRID) [PMID 34244482]; NCBP3 (BioGRID) [PMID 34244482]; NDUFAB1 (IntAct/BioGRID) [PMID 26186194, 28514442, 33961781]; NEFM (BioGRID) [PMID 34244482].
GLDC interacts with NFX1 (BioGRID) [PMID 34244482]; NOP14 (BioGRID) [PMID 34244482]; NSUN2 (BioGRID) [PMID 34244482]; NTRK1 (BioGRID) [PMID 25921289]; NUDT6 (BioGRID) [PMID 26186194]; NXF1 (BioGRID) [PMID 34244482]; OXLD1 (BioGRID) [PMID 26186194]; PABPC1 (BioGRID) [PMID 34244482]; PABPC4 (BioGRID) [PMID 34244482]; PALM2AKAP2 (BioGRID) [PMID 34244482]; PALS1 (BioGRID) [PMID 34244482]; PAN3 (BioGRID) [PMID 34244482]; PARP1 (BioGRID) [PMID 34244482]; PATJ (BioGRID) [PMID 34244482]; PCDH7 (BioGRID) [PMID 34244482]; PHGDH (IntAct) [PMID 28877994]; PKP4 (BioGRID) [PMID 34244482]; PLEC (BioGRID) [PMID 34244482]; PLEKHA4 (BioGRID) [PMID 31091453]; PLEKHA7 (IntAct/BioGRID) [PMID 28877994, 34244482]; PLOD3 (BioGRID) [PMID 34244482]; PNN (BioGRID) [PMID 34244482]; POLG2 (IntAct/BioGRID) [PMID 28514442, 33961781]; POLR2B (BioGRID) [PMID 34244482]; POLRMT (BioGRID) [PMID 34244482].
GLDC interacts with PPP1R12A (BioGRID) [PMID 34244482]; PPP1R9A (BioGRID) [PMID 34244482]; PPP1R9B (BioGRID) [PMID 34244482]; PRPF3 (BioGRID) [PMID 34244482]; PRPF39 (BioGRID) [PMID 34244482]; PRPF40A (BioGRID) [PMID 34244482]; PRRC2A (BioGRID) [PMID 34244482]; PTBP1 (BioGRID) [PMID 34244482]; PTCD3 (BioGRID) [PMID 34244482]; PUM1 (BioGRID) [PMID 34244482]; PUM2 (BioGRID) [PMID 34244482]; R3HDM1 (BioGRID) [PMID 34244482]; RAD50 (BioGRID) [PMID 34244482]; RAI14 (BioGRID) [PMID 34244482]; RANGAP1 (BioGRID) [PMID 34244482]; RBBP6 (BioGRID) [PMID 34244482]; RBM10 (BioGRID) [PMID 34244482]; RBM27 (BioGRID) [PMID 34244482]; RBM39 (BioGRID) [PMID 34244482]; RBM5 (BioGRID) [PMID 34244482]; RBM6 (BioGRID) [PMID 34244482]; RC3H1 (BioGRID) [PMID 34244482]; RECQL4 (BioGRID) [PMID 29229926]; RNF138 (BioGRID) [PMID 34244482]; RNF14 (BioGRID) [PMID 34244482].
GLDC interacts with RNF41 (BioGRID) [PMID 34244482]; RPA1 (BioGRID) [PMID 34244482]; RPL4 (BioGRID) [PMID 34244482]; RPL6 (BioGRID) [PMID 34244482]; RPN1 (IntAct) [PMID 28877994]; RPRD1B (IntAct) [PMID 28877994]; RPS27A (BioGRID) [PMID 34244482]; RPS3 (BioGRID) [PMID 34244482]; RPSA (IntAct) [PMID 28877994]; RRBP1 (IntAct/BioGRID) [PMID 28877994, 34244482]; RRP1B (BioGRID) [PMID 34244482]; RSL1D1 (BioGRID) [PMID 34244482]; RSPRY1 (IntAct) [PMID 28877994]; SAFB (IntAct/BioGRID) [PMID 28877994, 34244482]; SART1 (BioGRID) [PMID 34244482]; SART3 (BioGRID) [PMID 34244482]; SCRIB (BioGRID) [PMID 34244482]; SCYL1 (BioGRID) [PMID 34244482]; SDC4 (IntAct) [PMID 28877994]; SEC13 (IntAct) [PMID 28877994]; SEC16A (BioGRID) [PMID 34244482]; SEC23A (IntAct) [PMID 28877994]; SEC23B (IntAct/BioGRID) [PMID 28877994, 34244482]; SEC24B (BioGRID) [PMID 34244482]; SEC24C (IntAct) [PMID 28877994].
GLDC interacts with SEH1L (IntAct) [PMID 28877994]; SEMA3B (BioGRID) [PMID 33961781]; SEMA3E (BioGRID) [PMID 33961781]; SEMA7A (IntAct) [PMID 28877994]; SEPHS1 (IntAct) [PMID 28877994]; SEPTIN2 (IntAct) [PMID 28877994]; SEPTIN7 (IntAct) [PMID 28877994]; SERPINH1 (IntAct) [PMID 28877994]; SET (IntAct) [PMID 28877994]; SETD1A (IntAct) [PMID 28877994]; SF1 (IntAct) [PMID 28877994]; SF3B2 (BioGRID) [PMID 34244482]; SF3B3 (BioGRID) [PMID 34244482]; SFPQ (IntAct/BioGRID) [PMID 28877994, 34244482]; SGF29 (IntAct) [PMID 28877994]; SGTA (IntAct) [PMID 28877994]; SH3GL1 (IntAct) [PMID 28877994]; SH3KBP1 (IntAct) [PMID 28877994]; SHKBP1 (IntAct) [PMID 28877994]; SIPA1L1 (BioGRID) [PMID 34244482]; SIPA1L3 (IntAct/BioGRID) [PMID 28877994, 34244482]; SIRT3 (BioGRID) [PMID 34244482]; SLBP (IntAct) [PMID 28877994]; SMARCA4 (BioGRID) [PMID 34244482]; SMARCC1 (BioGRID) [PMID 34244482].
GLDC interacts with SMARCC2 (BioGRID) [PMID 34244482]; SMC3 (BioGRID) [PMID 34244482]; SMN1 (IntAct) [PMID 28877994]; SMN2 (IntAct) [PMID 28877994]; SMTN (IntAct) [PMID 28877994]; SND1 (BioGRID) [PMID 34244482]; SNRNP70 (IntAct) [PMID 28877994]; SNU13 (BioGRID) [PMID 26344197]; SNW1 (IntAct) [PMID 28877994]; SNX9 (IntAct/BioGRID) [PMID 28877994, 34244482]; SORBS1 (IntAct) [PMID 28877994]; SORBS2 (IntAct) [PMID 28877994]; SOST (IntAct/BioGRID) [PMID 28514442, 33961781]; SPATA13 (IntAct/BioGRID) [PMID 28514442, 33961781]; SPECC1L (BioGRID) [PMID 34244482]; SPINT1 (IntAct) [PMID 28877994]; SPTAN1 (IntAct/BioGRID) [PMID 28877994, 34244482]; SPTBN1 (IntAct/BioGRID) [PMID 28877994, 34244482]; SPTBN2 (BioGRID) [PMID 34244482]; SQSTM1 (IntAct) [PMID 28877994]; SRC (IntAct) [PMID 28877994]; SRPK1 (BioGRID) [PMID 34244482]; SRRM2 (IntAct) [PMID 28877994]; SRRT (IntAct/BioGRID) [PMID 28877994, 34244482]; SRSF4 (BioGRID) [PMID 34244482].
GLDC interacts with SSR1 (IntAct) [PMID 28877994]; STOML2 (IntAct) [PMID 28877994]; STON2 (IntAct) [PMID 28877994]; STRBP (BioGRID) [PMID 34244482]; STUB1 (BioGRID) [PMID 34244482]; SUGP2 (BioGRID) [PMID 34244482]; SUZ12 (BioGRID) [PMID 24457600]; SVIL (BioGRID) [PMID 34244482]; SYNCRIP (BioGRID) [PMID 34244482]; TARDBP (BioGRID) [PMID 34244482]; TCF20 (BioGRID) [PMID 34244482]; THRAP3 (BioGRID) [PMID 34244482]; TJP1 (BioGRID) [PMID 34244482]; TJP2 (BioGRID) [PMID 34244482]; TLDC2 (BioGRID) [PMID 33961781]; TLR10 (HPRD) [PMID 16482509]; TNFAIP3 (BioGRID) [PMID 19615732]; TNIP3 (IntAct) [PMID 19615732]; TNRC6A (BioGRID) [PMID 34244482]; TOP1 (BioGRID) [PMID 34244482]; TRIM21 (BioGRID) [PMID 34244482]; TRIM25 (BioGRID) [PMID 34244482]; TRIM67 (BioGRID) [PMID 36215168]; TUBA1A (BioGRID) [PMID 34244482]; TUBA1B (BioGRID) [PMID 34244482].
GLDC interacts with TUBA1C (BioGRID) [PMID 34244482]; UACA (BioGRID) [PMID 34244482]; UBAP2L (BioGRID) [PMID 34244482]; UGGT1 (BioGRID) [PMID 34244482]; UHRF1 (BioGRID) [PMID 34244482]; ULK2 (IntAct) [PMID 20562859]; UPF1 (BioGRID) [PMID 34244482]; UTP14A (BioGRID) [PMID 34244482]; VCP (BioGRID) [PMID 34244482]; VIM (BioGRID) [PMID 34244482]; XRN2 (BioGRID) [PMID 34244482]; YTHDF2 (BioGRID) [PMID 34244482]; ZC3H14 (BioGRID) [PMID 34244482]; ZC3HAV1 (BioGRID) [PMID 34244482]; ZCCHC8 (BioGRID) [PMID 34244482]; ZFR (BioGRID) [PMID 34244482]; ZNF629 (BioGRID) [PMID 34244482]; ZRANB1 (BioGRID) [PMID 35944360].